Organism: Homo sapiens
Source: ChEA3 tissue library, innate immunity
Content: genes co-expressed with the factor in samples of this tissue

Co-expressed genes (300):
ARID1A WNK1 KMT2C UBE4B HNRNPUL1 ANKRD17 NSD1 RFX7 ZMYM3 R3HDM2 TSHZ1 CHD4 TAF1 SPEN EP400 GATAD2B RBM33 CBL USP34 HECTD4 TNRC18 MARF1 SETD2 SMARCA2 PRR12
DCAF8 TCF20 NR2C2 ZBTB44 HIPK1 EIF2AK1 HERC1 SIN3A CTCF TASOR ZNF740 NCOR1 DDX17 LARP1 RBM26 CHD6 SRCAP MBTD1 ZNF621 RPRD2 SP1 ZC3H11A PRRC2C ARID1B CDK13
GSE1 EP300 HERC2 SECISBP2L GPATCH8 TNRC6A SMARCC1 HP1BP3 TRIM33 AGO1 PHF12 PRDM10 QSER1 TTBK2 DPY19L3 UBXN7 ZMYM4 CDK19 IRF2BP2 ATXN2 PHF3 RALGAPA2 ZNF445 HELZ HERC2P9
ANKRD13B SLC35E2B SNRNP200 FBXW2 WDR82 BRD10 MRTFB TRRAP TAOK1 TCERG1 EIF4G3 EIF4B GTF3C1 ZNF106 XPO7 BIVM-ERCC5 PBX2 MINDY2 KIAA1143 USF3 EEF2 CHD8 KAT6B DIP2A SRRM1
AKAP11 PHC3 RERE TOPBP1 BPNT2 NIPBL ZNF236 NF1 SLC35E1 MT-ND5 PRR14L SLC25A36 ZKSCAN8 KDM3B RCOR1 CHD9 RCOR3 PPP1R9B ARFGEF1 HERC2P2 PDS5A MAN1A2 NKTR MED12 PRRC2A
TET3 NARS1 MAML3 CCDC88C TTC17 SLMAP SRRM2 RALBP1 UBN2 MYCBP2 DLG1 HIPK2 KMT2A RNF214 PABPC1 GPSM2 DDX42 ZKSCAN1 UBXN2B GOLGB1 PHF20L1 CIC GNAQ SMC1A AGO4
BICRAL CCDC14 CTC-471F3.5 PUM2 AGO3 ASS1 FRY POGZ UBR5 MTCL2 HOOK3 PCNT MT-ND4 PHF21A IREB2 ZNF217 POM121C MLLT10 ATM TPR USP48 EIF4G2 PPP1R12B XPO1 BLTP1
ZMYND8 CELF1 ZNF518A POM121 KMT2D TBL1XR1 SOS2 HUWE1 SETD5 SF3B1 CIZ1 U2SURP CREBBP MED14 NCOA6 CNOT6 ROCK1 LRRC37BP1 TIAL1 HCFC1 ATG2B BAZ1B SKI RLIM ZNF24
GCC2 BOD1L1 CLASP1 GTF2I RNF44 ITPRID2 NNT R3HDM1 RALGAPB CAPRIN1 CLPX EIF4EBP2 TRIM44 SMG1 XPOT KDM2A TOP2B ARHGEF7 ZNF148 SBF2 AKAP9 ZC3H14 BCLAF1 PEX1 EHMT2
ARHGAP19 DCAF7 PIKFYVE ANKS1A BAZ2B PRKCA RAI1 RANBP2 ZNF292 PTP4A2 KIF5B VSTM2L C2CD5 LIG3 CMIP NSD2 SYNGAP1 TRAK1 SOCS7 FAN1 RAB11FIP2 UGGT1 LONRF2 ZNF229 TMED8
CHAMP1 PRKAR1A LDB1 CASTOR2 SSBP3 ABL1 INTS3 FAM193A LATS1 PRRC2B ATP11A RFC1 RPRD1A TCF12 SLC12A6 RNF38 CNTNAP4 ATP2B3 G3BP2 SERINC3 PIK3R2 SON NPEPPS ACACA FBXW8
BRWD3 ALMS1 ADNP MTR NUMBL CSDE1 SMC5 ADD3 RANBP9 CSNK2A1 SCAF8 ASXL2 NONO MIB1 SIN3B ILF3 TNRC6B ZNF318 ERC1 ZMYM2 POU2F1 MYSM1 IMPACT CCNI IPO9

Transcription factor: ZNF609 (zinc finger protein 609)
